Organism: Homo sapiens
Source: Enrichr library Azimuth 2023
Set type: marker genes of a cell type
Resource: https://azimuth.hubmapconsortium.org/

Genes (9):
ASIC2, ENPEP, FAP, GAP43, ITPR2, KIAA1217, LAMA2, LDB2, PPARGC1A

Gene set: Motor Cortex-cluster-THEMIS+ ENPEP+ Layer 3 Glutamatergic Neuron
